substance P receptor binding
Rattus norvegicus, Gene Ontology annotations

Binding to a substance P receptor.

Identifier: GO:0031835
Synonyms: neurokinin-1 receptor binding
Parent terms: is a neurokinin receptor binding
Aspect: molecular function
Evidence codes: IBA biological aspect of ancestor; IDA direct assay; ISO sequence orthology

Genes annotated directly (2):
- Tac1 (tachykinin, precursor 1): enables, IDA PMID:18634782; IBA; ISO
- Tac4 (tachykinin precursor 4): enables, IBA; ISO
